Organism: Homo sapiens
Source: Harmonizome dataset GO Biological Process Annotations 2023
Set type: biological process
Association: gene-biological process associations from curated gene annotations
Measurement: association by literature curation

Genes (35):
ACTR6, ASIC2, ATF4, BAZ1B, CARM1, DDX11, DDX21, DEK, DHX33, EIF2AK3, ERBB2, ERCC6, HEATR1, IPPK, LYAR, MARS1, MTOR, MYBBP1A, NOL11, NUCLEOLIN, PHF8, PIH1D1, PWP1, RASL11A, SF3B1,
SIRT7, SMARCA4, SMARCA5, SMARCB1, UBTF, UBTFL1, UBTFL6, UTP15, WDR43, WDR75

Set: positive regulation of transcription by RNA polymerase I
Any process that activates or increases the frequency, rate or extent of transcription from an RNA polymerase I promoter. (Gene Ontology, GO_0045943)
Link: http://amigo.geneontology.org/amigo/term/GO_0045943
